Organism: Rattus norvegicus
Source: Rat Genome Database disease ontology annotations
Evidence codes: ISO sequence orthology

Genes annotated directly (1):
- Cyb5r3: ISO from CTD; ISO from OMIM; ISO from ClinVar PMID:10874300; 1 more

Disease: NADH Cytochrome B5 Reductase Deficiency
Identifier: DOID:9002339
Synonyms: CYB5R3-related condition; CYB5R3-RELATED DISORDERS; DEFICIENCY OF CYTOCHROME-B5 REDUCTASE; diaphorase deficiency; methemoglobinaemia, CYB5R3-related; Methemoglobinemia, Congenital, Autosomal Recessive
Parent terms: is a methemoglobinemia
